Organism: Drosophila melanogaster
Source: Alliance of Genome Resources disease annotations
Evidence codes: IEA electronic annotation

Associated genes (1):
- Tsp (Thrombospondin): implicated via orthology, IEA based on COMP (Hsa)

Disease: carpal tunnel syndrome 2
A carpal tunnel syndrome that has material basis in heterozygous mutation in the COMP gene on chromosome 19p13.11.
Identifier: DOID:0070467
Synonyms: CTS2
Parent terms: is a autosomal dominant disease; is a carpal tunnel syndrome
